# Fosb (Fos B proto-oncogene, AP-1 transcription factor subunit)

Organism: Mus musculus
Source: TFLink, small-scale evidence

Targets (3):
- Cdh1 (cadherin 1): inferred by curator [TRRUST]; PMID 29087512, 21258411
- Fos (Fos proto-oncogene, AP-1 transcription factor subunit): chromatin immunoprecipitation assay, inferred by curator [GTRD, TRRUST]; PMID 1900040, 29087512, 27924024
- Mmp2 (matrix metallopeptidase 2): inferred by curator [TRRUST]; PMID 29087512, 16258061
